Organism: Arabidopsis thaliana
Source: Gene Ontology annotations
Aspect: biological process
Evidence codes: IEA electronic annotation; IMP mutant phenotype; ISS sequence or structural similarity

Genes annotated directly (4):
- AT2G34150 (SCAR family protein): acts upstream of or within, IMP PMID:18424615
- SCAR2 (SCAR homolog 2): acts upstream of or within, IMP PMID:18424615; ISS PMID:15659634 | involved in, IEA
- WAVE2 (SCAR family protein): acts upstream of or within, IMP PMID:18424615
- SCAR4 (SCAR family protein 4): acts upstream of or within, IMP PMID:18424615 | involved in, IEA

Further genes annotated to more specific terms (1):
- WAVE5 (SCAR family protein)

GO term: positive regulation of actin nucleation
Any process that activates or increases the frequency, rate or extent of actin nucleation, the initial step in the formation of an actin filament in which actin monomers combine to form a new filament.
Identifier: GO:0051127
Synonyms: up regulation of actin nucleation; up-regulation of actin nucleation; upregulation of actin nucleation
Parent terms: is a regulation of actin nucleation; is a positive regulation of cytoskeleton organization; is a positive regulation of supramolecular fiber organization
Regulates: positively regulates actin nucleation
Child terms with annotated genes: positive regulation of Arp2/3 complex-mediated actin nucleation (5)
